Organism: Homo sapiens
Source: Enrichr library Rummagene signatures
Set type: gene sets mined from supplementary tables of open-access papers
Resource: https://rummagene.com/

Labelled up (147):
- ADRA1B (adrenoceptor alpha 1B)
- AIMP2 (aminoacyl tRNA synthetase complex interacting multifunctional protein 2)
- AKAP1 (A-kinase anchoring protein 1)
- APEX1 (apurinic/apyrimidinic endodeoxyribonuclease 1)
- BAX (BCL2 associated X, apoptosis regulator)
- BCAT1 (branched chain amino acid transaminase 1)
- BIRC8 (baculoviral IAP repeat containing 8)
- CAD (carbamoyl-phosphate synthetase 2, aspartate transcarbamylase, and dihydroorotase)
- CBX3 (chromobox 3)
- CCKBR (cholecystokinin B receptor)
- CCNB1 (cyclin B1)
- CCNC (cyclin C)
- CCND2 (cyclin D2)
- CCT5 (chaperonin containing TCP1 subunit 5)
- CDC25A (cell division cycle 25A)
- CDC25C (cell division cycle 25C)
- CDK4 (cyclin dependent kinase 4)
- CEBPZ (CCAAT enhancer binding protein zeta)
- CKS2 (CDC28 protein kinase regulatory subunit 2)
- CSTB (cystatin B)
- CTSC (cathepsin C)
- DBI (diazepam binding inhibitor, acyl-CoA binding protein)
- DDX10 (DEAD-box helicase 10)
- DDX18 (DEAD-box helicase 18)
- DDX5 (DEAD-box helicase 5)
- DKC1 (dyskerin pseudouridine synthase 1)
- DPY30 (dpy-30 histone methyltransferase complex regulatory subunit)
- E2F1 (E2F transcription factor 1)
- E2F3 (E2F transcription factor 3)
- EIF2S1 (eukaryotic translation initiation factor 2 subunit alpha)
- EIF3C (eukaryotic translation initiation factor 3 subunit C)
- EIF3CL (eukaryotic translation initiation factor 3 subunit C like)
- EIF4A1 (eukaryotic translation initiation factor 4A1)
- EIF4B (eukaryotic translation initiation factor 4B)
- EIF4E (eukaryotic translation initiation factor 4E)
- ELAVL1 (ELAV like RNA binding protein 1)
- EMP1 (epithelial membrane protein 1)
- ENDOG (endonuclease G)
- ENO1 (enolase 1)
- EXOSC8 (exosome component 8)
- FASN (fatty acid synthase)
- FOSL1 (FOS like 1, AP-1 transcription factor subunit)
- FXN (frataxin)
- GAPDH (glyceraldehyde-3-phosphate dehydrogenase)
- GGH (gamma-glutamyl hydrolase)
- GNL3 (G protein nucleolar 3)
- H2AZ1 (H2A.Z variant histone 1)
- HMGA1 (high mobility group AT-hook 1)
- HNRNPA1 (heterogeneous nuclear ribonucleoprotein A1)
- HNRNPA1L2 (heterogeneous nuclear ribonucleoprotein A1 like 2)
- HNRNPA1L3 (heterogeneous nuclear ribonucleoprotein A1 like 3)
- HNRNPA2B1 (heterogeneous nuclear ribonucleoprotein A2/B1)
- HSPA4 (heat shock protein family A (Hsp70) member 4)
- HSPA8 (heat shock protein family A (Hsp70) member 8)
- HSPA9 (heat shock protein family A (Hsp70) member 9)
- HSPD1 (heat shock protein family D (Hsp60) member 1)
- HSPE1 (heat shock protein family E (Hsp10) member 1)
- ID2 (inhibitor of DNA binding 2)
- IMPA2 (inositol monophosphatase 2)
- IRF9 (interferon regulatory factor 9)
- LDHA (lactate dehydrogenase A)
- LTA4H (leukotriene A4 hydrolase)
- MAT2A (methionine adenosyltransferase 2A)
- METTL1 (methyltransferase 1, tRNA methylguanosine)
- MGST1 (microsomal glutathione S-transferase 1)
- MRPL10 (mitochondrial ribosomal protein L10)
- MRTO4 (MRT4 homolog, ribosome maturation factor)
- MSH2 (mutS homolog 2)
- MTHFD1 (methylenetetrahydrofolate dehydrogenase, cyclohydrolase and formyltetrahydrofolate synthetase 1)
- MYCT1 (MYC target 1)
- NAP1L1 (nucleosome assembly protein 1 like 1)
- NBN (nibrin)
- NME1 (NME/NM23 nucleoside diphosphate kinase 1)
- NME1-NME2 (NME1-NME2 readthrough)
- NME2 (NME/NM23 nucleoside diphosphate kinase 2)
- NME2P1 (NME2 pseudogene 1)
- NPM1 (nucleophosmin 1)
- NRAS (NRAS proto-oncogene, GTPase)
- NUCLEOLIN (nucleolin multifunctional protein)
- NUP155 (nucleoporin 155)
- ODC1 (ornithine decarboxylase 1)
- PA2G4 (proliferation-associated 2G4)
- PAX3 (paired box 3)
- PCNA (proliferating cell nuclear antigen)
- PHB1 (prohibitin 1)
- PINK1 (PTEN induced kinase 1)
- POLD2 (DNA polymerase delta 2, accessory subunit)
- PPAT (phosphoribosyl pyrophosphate amidotransferase)
- PPIA (peptidylprolyl isomerase A)
- PPID (peptidylprolyl isomerase D)
- PRDX3 (peroxiredoxin 3)
- PREP (prolyl endopeptidase)
- PRPS2 (phosphoribosyl pyrophosphate synthetase 2)
- PSMB1 (proteasome 20S subunit beta 1)
- PSMG1 (proteasome assembly chaperone 1)
- PTMA (prothymosin alpha)
- PYCR1 (pyrroline-5-carboxylate reductase 1)
- RCC1 (regulator of chromosome condensation 1)
- RFC2 (replication factor C subunit 2)
- RIOX2 (ribosomal oxygenase 2)
- RPL13 (ribosomal protein L13)
- RPL19 (ribosomal protein L19)
- RPL22 (ribosomal protein L22)
- RPL26 (ribosomal protein L26)
- RPL26L1 (ribosomal protein L26 like 1)
- RPL27 (ribosomal protein L27)
- RPL27A (ribosomal protein L27a)
- RPL3 (ribosomal protein L3)
- RPL32 (ribosomal protein L32)
- RPL5 (ribosomal protein L5)
- RPL9 (ribosomal protein L9)
- RPP30 (ribonuclease P/MRP subunit p30)
- RPS13 (ribosomal protein S13)
- RPS16 (ribosomal protein S16)
- RPS17 (ribosomal protein S17)
- RPS19 (ribosomal protein S19)
- RPS20 (ribosomal protein S20)
- RPS5 (ribosomal protein S5)
- RPS6KA2 (ribosomal protein S6 kinase A2)
- SHMT1 (serine hydroxymethyltransferase 1)
- SLC25A3 (solute carrier family 25 member 3)
- SLC39A6 (solute carrier family 39 member 6)
- SMN1 (survival of motor neuron 1, telomeric)
- SMN2 (survival of motor neuron 2, centromeric)
- SNRPB (small nuclear ribonucleoprotein polypeptides B and B1)
- SNRPD3 (small nuclear ribonucleoprotein D3 polypeptide)
- SRM (spermidine synthase)
- SRSF1 (serine and arginine rich splicing factor 1)
- SRSF2 (serine and arginine rich splicing factor 2)
- SRSF7 (serine and arginine rich splicing factor 7)
- SURF6 (surfeit 6)
- TERT (telomerase reverse transcriptase)
- TESK1 (testis associated actin remodelling kinase 1)
- TFRC (transferrin receptor)
- TIMM10 (translocase of inner mitochondrial membrane 10)
- TK1 (thymidine kinase 1)
- TOMM22 (translocase of outer mitochondrial membrane 22)
- TOP1 (DNA topoisomerase I)
- TP53 (tumor protein p53)
- TXN (thioredoxin)
- TYMS (thymidylate synthetase)
- UBE2C (ubiquitin conjugating enzyme E2 C)
- UCHL1 (ubiquitin C-terminal hydrolase L1)
- UPRT (uracil phosphoribosyltransferase homolog)
- UXT (ubiquitously expressed prefoldin like chaperone)
- XIAP (X-linked inhibitor of apoptosis)
- YBX3 (Y-box binding protein 3)

Set: PMC9174882-EMMM-14-e15816-s004.xlsx-MYC GeneSigs-DANG MYC TARGETS UP
Study: PMC9174882
